protein-folding chaperone binding
Aspergillus nidulans FGSC A4, Gene Ontology annotations

Binding to a chaperone protein, a class of proteins that bind to nascent or unfolded polypeptides and ensure correct folding or transport.

Identifier: GO:0051087
Synonyms: chaperone protein binding
Parent terms: is a protein binding
Child terms with annotated genes: Hsp70 protein binding (8)
Aspect: molecular function
Evidence codes: IBA biological aspect of ancestor; IEA electronic annotation

Genes annotated directly (1):
- hsp60 (chaperone ATPase hsp60): enables, IBA; IEA

Genes annotated directly: enables, IBA (10):
ANIA_05906, ANIA_00892, ANIA_07504, ANIA_03060, wos2, ANIA_02238, ANIA_00858, ANIA_02432, ANIA_06170, ANIA_03463

Genes annotated directly: enables, IEA (7):
- ANIA_01469 (J-type chaperone JAC1)
- ANIA_01526 (ER membrane complex subunit EMC3)
- ANIA_04211 (uncharacterized protein)
- ANIA_04616 (protein ssz1)
- ANIA_05602 (AHA1 family protein)
- ANIA_11071 (co-chaperone SGT1)
- grpE (mitochondrial nucleotide exchange factor MGE1)

Further genes annotated to more specific terms (7):
ANIA_07360, ANIA_04441, ANIA_05438, ANIA_02731, ANIA_10987, ANIA_01282, ANIA_07143
